Gene set: map3k2
Organism: Homo sapiens
Source: Harmonizome dataset GeneRIF Biological Term Annotations
Set type: biological term
Association: gene-biological term associations from literature-supported statements describing functions of genes
Measurement: association by literature curation
mitogen-activated protein kinase kinase kinase 2. The protein encoded by this gene is a member of serine/threonine protein kinase family. This kinase preferentially activates other kinases involved in the MAP kinase signaling pathway. This kinase has been shown to directly phosphorylate and activate Ikappa B kinases, and thus plays a role in NF-kappa B signaling pathway. This kinase has also been found to bind and activate protein kinase C-related kinase 2, which suggests its involvement in a regulated signaling process. [provided by RefSeq, Jul 2008] (NCBI Entrez Gene Database, 10746)

Genes (2):
MAP3K2, SMYD3
